Organism: Danio rerio
Source: Gene Ontology annotations
Aspect: biological process
Evidence codes: IEA electronic annotation; IMP mutant phenotype; ISS sequence or structural similarity

Genes annotated directly (3):
- ccdc61 (coiled-coil domain containing 61): involved in, ISS
- rbm14b (RNA binding motif protein 14b): involved in, IEA
- plk4 (polo-like kinase 4 (Drosophila)): acts upstream of or within, IMP PMID:25344692

Further genes annotated to more specific terms (11):
cetn4, cp110, poc1b, cep63, si:dkey-243i1.1, cep135, cetn2, si:ch211-140l13.3, sass6, cntrob, rttn

GO term: centriole assembly
A cellular process that results in the assembly of one or more centrioles.
Identifier: GO:0098534
Parent terms: is a microtubule organizing center organization; is a membraneless organelle assembly
Child terms with annotated genes: centriole replication (12); de novo centriole assembly (2)
